Disease: Leber congenital amaurosis
Species: Homo sapiens
Database: Alliance of Genome Resources disease annotations
Description: A retinal disease that is characterized by nystagmus, sluggish or no pupillary responses, and severe vision loss or blindness.
Identifier: DOID:14791
Synonyms: congenital amaurosis of retinal origin; congenital retinal blindness; dysgenesis neuroepithelialis retinae; hereditary epithelial dysplasia of retina; hereditary retinal aplasia; heredoretinopathia congenitalis
Parent terms: is a physical disorder; is a retinal disease; is a Hereditary Eye Diseases
Child terms with annotated genes: Senior-Loken syndrome (8); Leber congenital amaurosis 19 (1); Leber congenital amaurosis 9 (1); Leber congenital amaurosis 2 (1); Leber congenital amaurosis 1 (1); Leber congenital amaurosis 8 (2); Leber congenital amaurosis 12 (1); Leber congenital amaurosis 16 (1); Leber congenital amaurosis 14 (1); Leber congenital amaurosis 15 (1); Leber congenital amaurosis 5 (1); Leber congenital amaurosis 11 (1); Leber congenital amaurosis 17 (1); Leber congenital amaurosis 10 (1); Leber congenital amaurosis 6 (1); Leber congenital amaurosis 13 (1); Leber congenital amaurosis 3 (1); Leber congenital amaurosis 4 (1); Leber congenital amaurosis 7 (1); retinitis pigmentosa 7 (2); Leber congenital amaurosis with early-onset deafness (1); spondyloepiphyseal dysplasia, sensorineural hearing loss, intellectual developmental disorder, and Leber congenital amaurosis (1)
Evidence codes: IAGP association of genotype and phenotype; IEA electronic annotation; IMP mutant phenotype

Associated genes (21):
- RDH11 (retinol dehydrogenase 11): implicated via orthology, IEA based on ENV9 (Sce)
- GUCY2D (guanylate cyclase 2D, retinal): implicated via orthology, IEA based on gucy2f (Dre)
- KCNJ13 (potassium inwardly rectifying channel subfamily J member 13): implicated via orthology, IEA based on kcnj13 (Dre)
- CEP290 (centrosomal protein 290): implicated via orthology, IEA based on cep290 (Dre)
- RD3 (RD3 regulator of GUCY2D): implicated, IAGP PMID:22531706
- CRB1 (crumbs cell polarity complex component 1): implicated, IAGP PMID:20956273; IAGP PMID:24715753 | implicated via orthology, IEA based on crb (Dme)
- LCA5 (lebercilin LCA5): implicated via orthology, IEA based on lca5 (Dre)
- DHRS13 (dehydrogenase/reductase 13): implicated via orthology, IEA based on ENV9 (Sce)
- GUCY2F (guanylate cyclase 2F, retinal): implicated via orthology, IEA based on gucy2f (Dre)
- MYO7A (myosin VIIA): implicated, IAGP PMID:21901789
- CRB2 (crumbs cell polarity complex component 2): implicated via orthology, IEA based on crb (Dme)
- RDH13 (retinol dehydrogenase 13): implicated via orthology, IEA based on ENV9 (Sce)
- RDH14 (retinol dehydrogenase 14): implicated via orthology, IEA based on ENV9 (Sce)
- WWOX (WW domain containing oxidoreductase): implicated via orthology, IEA based on ENV9 (Sce)
- PALS1 (protein associated with LIN7 1, MAGUK p55 family member): implicated via orthology, IEA based on Pals1 (Mmu)
- RDH12 (retinol dehydrogenase 12): implicated via orthology, IEA based on ENV9 (Sce)
- CCT2 (chaperonin containing TCP1 subunit 2): implicated via orthology, IEA based on CCT2 (Sce), Cct2 (Mmu)
- PRPH2 (peripherin 2): implicated, IAGP PMID:23847139
- DHRSX (dehydrogenase/reductase X-linked): implicated via orthology, IEA based on ENV9 (Sce)
- IQCB1 (IQ motif containing B1): implicated via orthology, IEA based on Iqcb1 (Mmu) | implicated, IAGP PMID:21220633; IAGP PMID:21901789
- AIPL1 (AIP like 1 HSP90 co-chaperone): implicated, IAGP PMID:10615133; IMP PMID:19710705

Further genes annotated to more specific terms (18):
USP45, TMEM218, ROM1, IMPDH1, WDR19, NPHP4, RPE65, SDCCAG8, NMNAT1, IFT54, NPHP1, TULP1, SPATA7, GDF6, LRAT, RPGRIP1, CRX, TUBB4B
